GO term: microtubule nucleation
Species: Nakaseomyces glabratus CBS 138
Database: Gene Ontology annotations
Description: The process in which tubulin alpha-beta heterodimers begin aggregation to form an oligomeric tubulin structure (a microtubule seed). Microtubule nucleation is the initiating step in the formation of a microtubule in the absence of any existing microtubules ('de novo' microtubule formation).
Identifier: GO:0007020
Parent terms: is a microtubule cytoskeleton organization; part of microtubule polymerization
Child terms with annotated genes: microtubule nucleation by microtubule organizing center (1)
Aspect: biological process
Evidence codes: IEA electronic annotation

Genes annotated directly (1):
- CAGL0J08888g: acts upstream of or within, IEA

Further genes annotated to more specific terms (1):
- CAGL0M07898g
